GO term: ubiquitin protein ligase activity
Species: Arabidopsis thaliana
Database: Gene Ontology annotations
Description: Catalysis of the transfer of ubiquitin to a substrate protein via the reaction X-ubiquitin + S = X + S-ubiquitin, where X is either an E2 or E3 enzyme, the X-ubiquitin linkage is a thioester bond, and the S-ubiquitin linkage is an amide bond: an isopeptide bond between the C-terminal glycine of ubiquitin and the epsilon-amino group of lysine residues in the substrate or, in the linear extension of ubiquitin chains, a peptide bond the between the C-terminal glycine and N-terminal methionine of ubiquitin residues.
Identifier: GO:0061630
Synonyms: protein ubiquitination activity; ubiquitin ligase activity
Parent terms: is a ubiquitin-protein transferase activity; is a ubiquitin-like protein ligase activity
Child terms with annotated genes: ubiquitin-ubiquitin ligase activity (2); histone ubiquitin ligase activity (2)
Aspect: molecular function
Evidence codes: EXP inferred from experiment; IBA biological aspect of ancestor; IDA direct assay; IEA electronic annotation; IGI genetic interaction; IMP mutant phenotype; ISS sequence or structural similarity

Genes annotated directly (73):
- AT5G22920 (CHY-type/CTCHY-type/RING-type Zinc finger protein): enables, EXP PMID:26508764; IEA; IBA
- AT3G56580 (RING/U-box superfamily protein): enables, EXP PMID:23415322; IEA; IBA
- AT4G17410 (DWNN domain, a CCHC-type zinc finger): enables, IDA (has input PRMT4B) PMID:27676073; IEA; IBA
- MAC3B (MOS4-associated complex 3B): enables, EXP PMID:18393940; IDA PMID:38366565; IEA; ISS
- TED3 (Pex2/Pex12 N-terminal domain-containing protein / zinc finger (C3HC4-type RING finger) family protein): enables, IEA; ISS
- AT5G49665 (Zinc finger (C3HC4-type RING finger) family protein): enables, IDA PMID:22122664; IEA
- CHIP (carboxyl terminus of HSC70-interacting protein): enables, EXP PMID:16640601; EXP PMID:17241447; IEA; IBA
- AT3G14320 (Zinc finger, C3HC4 type (RING finger) family protein): enables, IDA PMID:32499110; IEA; IBA
- RFI2 (RING/U-box superfamily protein): enables, EXP PMID:15644464; IEA
- AT3G61790 (Protein with RING/U-box and TRAF-like domain): enables, EXP PMID:32786047; IEA; IBA
- WAVH1 (Zinc finger (C3HC4-type RING finger) family protein): enables, IDA PMID:15644464; IEA
- NLA (SPX (SYG1/Pho81/XPR1) domain-containing protein): enables, EXP PMID:24122828; EXP PMID:24474629; EXP PMID:28032637; EXP PMID:30374089; 1 more
- AT2G41980 (Protein with RING/U-box and TRAF-like domain): enables, EXP PMID:28351989; IEA; IBA
- RHC1A (RING-H2 finger C1A): enables, IDA PMID:29042542; IEA; IBA
- AT2G37150 (RING/U-box superfamily protein): enables, IDA PMID:36655859; IEA; IBA
- AT1G20823 (RING/U-box superfamily protein): enables, IDA PMID:26086094; IEA; IBA
- AT3G47020 (F-box and associated interaction domains-containing protein): enables, IDA PMID:30778176; IEA
- AT3G49810 (ARM repeat superfamily protein): enables, IDA PMID:25410251; IEA; IBA
- AT5G37890 (Protein with RING/U-box and TRAF-like domain): enables, IDA PMID:24015288; IEA; IBA
- BB (RING/U-box superfamily protein): enables, EXP PMID:16461280; EXP PMID:18483219; IEA
- AT1G09060 (JmjC domain protein JMJ24): enables, IDA (has input CMT3) PMID:26798133; IDA PMID:26979329; IEA
- BRIZ2 (zinc finger (C3HC4-type RING finger) family protein): enables, EXP PMID:20810661; IEA; IBA
- XBAT35 (uncharacterized protein): enables, IDA PMID:28951488; IDA PMID:33080095; IEA
- AT1G53190 (RING/U-box superfamily protein): enables, IDA PMID:28100709; IEA
- PUB4 (RING/U-box superfamily protein with ARM repeat domain-containing protein): enables, IDA PMID:23398263; IMP PMID:26494759; IEA; IBA
- AT4G27880 (Protein with RING/U-box and TRAF-like domain): enables, IDA PMID:32453812; EXP PMID:32786047; IEA; IBA
- AT4G28370 (RING/U-box superfamily protein): enables, EXP PMID:23482858; IEA; IBA
- AT1G78420 (RING/U-box superfamily protein): enables, IDA PMID:24045020; IEA
- AT4G12810 (F-box family protein): enables, IDA PMID:28575660
- PUB25 (plant U-box 25): enables, IDA PMID:29358080; IEA; IBA
- SINAT2 (uncharacterized protein): enables, EXP PMID:28351989; IEA; IBA
- RHA3A (RING-H2 finger A3A): enables, IDA; IEA; IBA
- AIRP2 (RING/U-box superfamily protein): enables, EXP PMID:21969385; IDA PMID:28626006; IEA; IBA
- PUB18 (plant U-box 18): enables, IMP PMID:27956469; IEA; IBA
- AT4G31080 (integral membrane metal-binding family protein (DUF2296)): enables, IDA PMID:32616662
- APC10 (anaphase promoting complex 10): contributes to, IBA
- MBR2 (RING/U-box superfamily protein): enables, IDA PMID:39824838; IEA; IBA
- ATL2 (TOXICOS EN LEVADURA 2): enables, IDA PMID:16897085; IEA
- AT5G40140 (RING/U-box superfamily protein with ARM repeat domain-containing protein): enables, IDA PMID:30814258; IEA; IBA
- AT5G53360 (TRAF-like superfamily protein): enables, EXP PMID:12226665; IEA; IBA
- RKP (uncharacterized protein): enables, IDA PMID:19000158; IEA
- PUB22 (plant U-box 22): enables, EXP PMID:18664614; EXP PMID:18771922; EXP PMID:23170036; IEA; 1 more
- AT2G21420 (IBR domain containing protein): enables, IDA PMID:31699847; IEA; IBA
- AT2G26130 (RING/U-box protein with C6HC-type zinc finger): enables, IDA PMID:24388521; IEA; IBA
- BTS (zinc finger protein-like protein): enables, IDA PMID:24253678; IDA PMID:25452667; IBA; IEA
- AT2G24330 (integral membrane metal-binding family protein (DUF2296)): enables, IDA PMID:32616662
- RHA2B (RING-H2 finger protein 2B): enables, IDA PMID:21478367; IEA; IBA
- AT5G15400 (U-box domain-containing protein): enables, IGI with SGD:S000002349 PMID:24449689; IEA
- AT1G61620 (phosphoinositide binding protein): enables, IDA PMID:24838976; IEA; IBA
- AT2G47090 (zinc ion binding/nucleic acid binding protein): enables, IDA PMID:33616649; IEA; IBA
- AT4G22820 (A20/AN1-like zinc finger family protein): enables, IDA PMID:28039858
- AT3G43750 (RING/U-box protein with C6HC-type zinc finger domain-containing protein): enables, IDA PMID:31699847; IEA; IBA
- AT5G58787 (RING/U-box superfamily protein): enables, IDA PMID:25913143
- MAC3A (MOS4-associated complex 3A): enables, IDA PMID:38366565; IEA; ISS
- PUB26 (plant U-box 26): enables, IDA PMID:29358080; IEA; IBA
- APD2 (RING/U-box superfamily protein): enables, EXP PMID:22897245; IEA; IBA
- AT1G18910 (zinc ion binding protein): enables, IDA PMID:31413196; IBA; IEA
- AT5G66070 (RING/U-box superfamily protein): enables, IDA PMID:29947951
- BRIZ1 (zinc finger (ubiquitin-hydrolase) domain-containing protein): enables, EXP PMID:20810661; IEA; IBA
- AT5G18340 (ARM repeat superfamily protein): enables, IDA PMID:30591216; IEA; IBA
- AT3G15070 (RING/U-box superfamily protein): enables, IDA PMID:28100709; IEA
- AT1G74770 (zinc ion binding protein): enables, IDA PMID:31413196; IBA; IEA
- AT5G10650 (RING/U-box superfamily protein): enables, IDA PMID:30573672; IDA PMID:32314432; IEA
- RGLG1 (RING domain ligase1): enables, IDA PMID:30730075; IEA
- AT5G25560 (CHY-type/CTCHY-type/RING-type Zinc finger protein): enables, IDA PMID:36991149; IBA
- AT3G42770 (F-box/RNI-like/FBD-like domains-containing protein): enables, IMP PMID:29567663
- SDIR1 (RING/U-box superfamily protein): enables, EXP PMID:17573536; IDA PMID:25616872; IEA; IBA
- PRT1 (proteolysis 1): enables, IDA PMID:14551326; IEA; IBA
- COP1 (Transducin/WD40 repeat-like superfamily protein): enables, EXP PMID:14597662; IDA PMID:29087315; IEA; IBA
- AT1G26800 (RING/U-box superfamily protein): enables, IDA PMID:29087340; IEA; IBA
- AIRP1 (RING/U-box superfamily protein): enables, EXP PMID:15644464; EXP PMID:20884812; IEA
- RHA3B (RING-H2 finger A3B): enables, IMP; IEA; IBA
- PEX10 (peroxin 10): enables, IEA; ISS

Genes annotated directly: enables, IEA (181):
RHF1A, SAUL1, WAVH2, AT5G38895, AT4G21700, AT5G11620, DEP, AT5G15790, AT1G72760, AT1G56030, AT3G18773, AT2G35910, AT5G61550, AT1G17970, AT2G38920, PUB54, AT3G61180, AT2G28920, AT4G09100, AT1G72200, AT3G61410, AT2G20030, AT1G17145, AT3G19910, ATL9,
AT5G05230, BRG1, AT2G47560, AT5G24870, XBAT33, AT3G20200, BRG3, AT5G46650, AT3G02290, AT2G19410, AT1G16760, AT2G46495, AT1G49210, emb1379, AT1G52780, AT3G18930, AT1G04360, AT2G35420, AT4G31230, AT1G69085, AT5G08139, DRIP2, AT1G53820, AT3G58030, RHF2A,
AT5G07040, AT2G34000, AT4G33565, DAL1, AT5G61560, AT3G60966, EDA40, AT1G28040, AT2G45920, AT2G46493, AT1G78940, AT2G45910, AT1G17540, RING, XBAT34, AT2G19610, AT5G17600, AT3G23060, AT5G01960, AT4G23860, AT4G09130, AT5G65500, AT2G37580, AT4G03000, AT5G09630,
AT1G55530, AT4G15975, AT2G42350, BRG2, AT2G46160, AT5G48655, AT2G27940, AT3G14250, AT4G09110, DNF, AT5G53110, AT1G49200, ATL6, ATL43, AT1G51930, AT1G23980, AT4G17920, AT5G58680, AT1G01660, AT3G11110, AT1G22510, ATL1F, AT2G46494, AT1G35330, AT2G40640,
AT5G06490, AT3G10815, AT3G07200, ATL3, RING1A, ATL4H, AT3G03550, AT4G28890, ZCF61, RGLG2, AT2G25410, AT4G30370, AT4G33940, AT5G35380, AT5G05910, AT2G22690, AT4G40070, MEE16, AT1G01670, AT2G24370, AT4G38140, AT3G61550, AT4G30400, AT4G31450, AT2G42360,
RGLG4, AT3G48030, AT5G41350, AT4G17245, PUB43, AT1G67800, AT3G61390, AT4G26400, AT5G12000, AT5G57750, AT5G57035, AT2G44410, AT1G49220, CNI1, HOS1, SPL2, XBAT31, AT1G68940, ATL5, RING1, XERICO, AT5G40250, AT4G37880, AT2G07020, AT5G20310,
AT3G49060, AT1G56040, XBAT32, AT5G26150, RGLG3, RING1B, KEG, AT5G41450, AT3G55070, AT3G45460, AT4G09120, ATL15, AT5G41430, AT5G36001, SIS3, ATL63, ATL4, AT1G14688, AT1G03365, AT1G72220, AT1G53010, AT2G18670, AT2G34990, AT1G72175, AT5G51270,
AT4G25160, RHB1A, HEI10, DRIP1, AT5G43420, AT1G49230

Genes annotated directly: enables, IEA; ISS; IBA (22):
APD1, APD4, ARI5, ARI11, ARI14, ARI12, ARI1, ARI8, PUB49, AT5G58410, AT5G47430, ARI7, ARI10, ARI4, ARI9, ARI3, ARI13, ARI16, ARI15, ARI6, ARI2, APD3

Genes annotated directly: enables, IEA; IBA (154):
AIP2, APC11, AT1G12760, AT1G14200, AT1G19310, AT1G23030, AT1G24330, AT1G33480, AT1G36950, AT1G45180, AT1G49850, AT1G60360, AT1G63170, AT1G66610, AT1G66620, AT1G66630, AT1G66650, AT1G66660, AT1G67530, AT1G68070, AT1G68180, AT1G71020, AT1G73760, AT1G74990, AT2G03000,
AT2G20650, AT2G23780, AT2G25360, AT2G25370, AT2G26135, AT2G42030, AT2G44330, AT3G02340, AT3G02840, AT3G08505, AT3G10910, AT3G13228, AT3G13430, AT3G14970, AT3G15740, AT3G19950, AT3G43180, AT3G45470, AT3G45480, AT3G45510, AT3G45540, AT3G45555, AT3G45570, AT3G45580, AT3G53690,
AT3G54790, AT3G58720, AT3G60080, AT3G60300, AT3G62240, At3g63550, AT4G00070, AT4G10150, AT4G10160, AT4G11680, AT4G12150, AT4G12210, AT4G19670, AT4G24015, AT4G36550, AT5G01160, AT5G01880, AT5G01980, AT5G05280, AT5G07640, AT5G09800, AT5G15820, AT5G18320, AT5G18330, AT5G18650,
AT5G26640, AT5G37490, AT5G37560, AT5G37870, AT5G37900, AT5G37910, AT5G37930, AT5G41440, AT5G42200, AT5G42940, AT5G47610, AT5G53910, AT5G60250, AT5G60820, AT5G62560, AT5G62800, AT5G63740, AT5G65920, AT5G67120, AT5G67340, ATCRT1, ATL8, CER9, CIP8, CMPG1,
CMPG2, Hrd1A, Hrd1B, HUB1, HUB2, KAK, LOG2, LUL1, LUL2, LUL3, LUL4, MBR1, NHL8, ORTHL, PRT6, PUB12, PUB13, PUB14, PUB15, PUB17, PUB19, PUB23, PUB24, PUB29, PUB38,
PUB39, PUB45, PUB8, PUB9, RDUF1, RDUF2, RHA1A, RHA1B, RHA2A, RHC2A, RIE1, RIN2, RIN3, RMA1, RMA2, RMA3, SAUR21, SGR9, UPL1, UPL2, UPL4, UPL5, UPL6, UPL7, VIM1,
VIM2, VIM3, VIM4, VIM5

Genes annotated directly: enables, IBA (53):
- AT1G13195 (RING/U-box superfamily protein)
- AT1G18660 (zinc finger (C3HC4-type RING finger) family protein)
- AT1G18760 (Zinc finger, C3HC4 type (RING finger) family protein)
- AT1G18770 (RING/U-box superfamily protein)
- AT1G18780 (RING/U-box superfamily protein)
- AT1G21960 (RING/U-box superfamily protein)
- AT1G22670 (Protease-associated (PA) RING/U-box zinc finger family protein)
- AT1G35625 (RING/U-box superfamily protein)
- AT1G35630 (Protease-associated (PA) RING/U-box zinc finger family protein)
- AT1G57730 (RING/U-box superfamily protein)
- AT1G63840 (RING/U-box superfamily protein)
- AT1G71980 (Protease-associated (PA) RING/U-box zinc finger family protein)
- AT1G74620 (RING/U-box superfamily protein)
- AT1G75340 (Zinc finger C-x8-C-x5-C-x3-H type family protein)
- AT1G77830 (RING/U-box superfamily protein)
- AT2G15580 (RING/U-box superfamily protein)
- AT2G29840 (RING/U-box superfamily protein)
- AT3G01400 (ARM repeat superfamily protein)
- AT3G03440 (ARM repeat superfamily protein)
- AT3G13672 (TRAF-like superfamily protein)
- AT3G26730 (RING/U-box superfamily protein)
- AT3G26750 (HECT-like ubiquitin-conjugating enzyme (E2)-binding protein)
- AT3G28620 (Zinc finger, C3HC4 type (RING finger) family protein)
- AT3G30460 (RING/U-box superfamily protein)
- AT3G42830 (RING/U-box superfamily protein)
- AT3G43430 (RING/U-box superfamily protein)
- AT3G45560 (zinc finger (C3HC4-type RING finger) family protein)
- AT3G47160 (RING/U-box superfamily protein)
- AT3G62970 (zinc finger (C3HC4-type RING finger) family protein)
- AT4G00305 (RING/U-box superfamily protein)
- AT4G05350 (RING/U-box superfamily protein)
- AT4G09560 (Protease-associated (PA) RING/U-box zinc finger family protein)
- AT4G12190 (RING/U-box superfamily protein)
- AT4G12710 (ARM repeat superfamily protein)
- AT4G16490 (ARM repeat superfamily protein)
- AT4G18110 (RING/U-box superfamily protein)
- AT4G32670 (RING/FYVE/PHD zinc finger superfamily protein)
- AT5G05530 (RING/U-box superfamily protein)
- AT5G07225 (RING/U-box superfamily protein)
- AT5G14510 (ARM repeat superfamily protein)
- AT5G37200 (RING/U-box superfamily protein)
- AT5G37230 (RING/U-box superfamily protein)
- AT5G37250 (RING/U-box superfamily protein)
- AT5G37270 (RING/U-box superfamily protein)
- AT5G37280 (RING/U-box superfamily protein)
- AT5G41400 (RING/U-box superfamily protein)
- AT5G43200 (Zinc finger, C3HC4 type (RING finger) family protein)
- AT5G54990 (RING/U-box superfamily protein)
- BIG (auxin transport protein (BIG))
- BRH1 (brassinosteroid-responsive RING-H2)
- emb1974 (NHL domain-containing protein)
- RBX1 (RING-box 1)
- RMR1 (receptor homology region transmembrane domain ring H2 motif protein 1)
